Organism: Homo sapiens
Source: Enrichr library Jensen COMPARTMENTS
Set type: proteins located in a subcellular compartment
Resource: http://compartments.jensenlab.org/

Genes (62):
- AGPS (alkylglycerone phosphate synthase)
- AKTIP (AKT interacting protein)
- ASZ1 (ankyrin repeat, SAM and basic leucine zipper domain containing 1)
- ATP12A (ATPase H+/K+ transporting non-gastric alpha2 subunit)
- BAG6 (BAG cochaperone 6)
- CA8 (carbonic anhydrase 8 (inactive))
- CALR (calreticulin)
- CCT8 (chaperonin containing TCP1 subunit 8)
- CEP131 (centrosomal protein 131)
- CHP1 (calcineurin like EF-hand protein 1)
- COMT (catechol-O-methyltransferase)
- CPM (carboxypeptidase M)
- CSDC2 (cold shock domain containing C2)
- CTTNBP2 (cortactin binding protein 2)
- CXCL11 (C-X-C motif chemokine ligand 11)
- CXCL9 (C-X-C motif chemokine ligand 9)
- DBI (diazepam binding inhibitor, acyl-CoA binding protein)
- DNAJB1 (DnaJ heat shock protein family (Hsp40) member B1)
- DNAJC13 (DnaJ heat shock protein family (Hsp40) member C13)
- EDF1 (endothelial differentiation related factor 1)
- FKBPL (FKBP prolyl isomerase like)
- G6PC1 (glucose-6-phosphatase catalytic subunit 1)
- GIPC1 (GIPC PDZ domain containing family member 1)
- GJB1 (gap junction protein beta 1)
- GOLPH3 (golgi phosphoprotein 3)
- HBS1L (HBS1 like translational GTPase)
- HPSE (heparanase)
- HSPA4 (heat shock protein family A (Hsp70) member 4)
- IRF6 (interferon regulatory factor 6)
- IRX2-DT (IRX2 divergent transcript)
- KCNIP4 (potassium voltage-gated channel interacting protein 4)
- KDELR1 (KDEL endoplasmic reticulum protein retention receptor 1)
- L3MBTL1 (L3MBTL histone methyl-lysine binding protein 1)
- LIM2 (lens intrinsic membrane protein 2)
- LINC01191 (long independently transcribed non-coding RNA 1191)
- ME3 (malic enzyme 3)
- MGAM (maltase-glucoamylase)
- MYBPH (myosin binding protein H)
- NLRP6 (NLR family pyrin domain containing 6)
- NLRX1 (NLR family member X1)
- NMUR2 (neuromedin U receptor 2)
- NTF4 (neurotrophin 4)
- PCSK5 (proprotein convertase subtilisin/kexin type 5)
- PIGK (phosphatidylinositol glycan anchor biosynthesis class K)
- PIGP (phosphatidylinositol glycan anchor biosynthesis class P)
- PPBP (pro-platelet basic protein)
- PPP1R14A (protein phosphatase 1 regulatory inhibitor subunit 14A)
- PPP3R2 (protein phosphatase 3 regulatory subunit B, beta)
- PRSS27 (serine protease 27)
- PTGDR (prostaglandin D2 receptor)
- RPL34 (ribosomal protein L34)
- SEC24A (SEC24 homolog A, COPII component)
- SELENOS (selenoprotein S)
- SLC10A3 (solute carrier family 10 member 3)
- SLC12A2 (solute carrier family 12 member 2)
- SLC13A4 (solute carrier family 13 member 4)
- SOCS1 (suppressor of cytokine signaling 1)
- TAX1BP3 (Tax1 binding protein 3)
- TXK (TXK tyrosine kinase)
- VTRNA1
- WFDC13 (WAP four-disulfide core domain 13)
- ZNF398 (zinc finger protein 398)

Gene set: Plasmodesma
